PMC3678929 F2
Homo sapiens, Enrichr library PFOCR Pathways 2023

Study: PMC3678929
Set type: genes read from a pathway figure of a published paper
Resource: https://pfocr.wikipathways.org/

Genes (9):
- ELL (elongation factor for RNA polymerase II)
- IRS1 (insulin receptor substrate 1)
- PTEN (phosphatase and tensin homolog)
- IGF1 (insulin like growth factor 1)
- MTOR (mechanistic target of rapamycin kinase)
- TSC2 (TSC complex subunit 2)
- TSC1 (TSC complex subunit 1)
- GRB2 (growth factor receptor bound protein 2)
- BAD (BCL2 associated agonist of cell death)
